neurotransmitter transport
Sus scrofa, Gene Ontology annotations

The directed movement of a neurotransmitter into, out of or within a cell, or between cells, by means of some agent such as a transporter or pore. Neurotransmitters are any chemical substance that is capable of transmitting (or inhibiting the transmission of) a nerve impulse from a neuron to another cell.

Identifier: GO:0006836
Parent terms: is a transport
Child terms with annotated genes: neurotransmitter uptake (15); neurotransmitter secretion (45); neurotransmitter loading into synaptic vesicle (7)
Aspect: biological process
Evidence codes: IEA electronic annotation

Genes annotated directly: involved in, IEA (24):
- CPLX1 (complexin 1)
- CPLX2 (complexin 2)
- CPLX3 (complexin 3)
- CPLX4 (complexin 4)
- SLC18A1 (solute carrier family 18 member A1)
- SLC18A2 (solute carrier family 18 member A2)
- SLC18A3 (solute carrier family 18 member A3)
- SLC22A1 (solute carrier family 22 member 1)
- SLC22A2 (solute carrier family 22 member 2)
- SLC22A3 (solute carrier family 22 member 3)
- SLC22A4 (solute carrier family 22 member 4)
- SLC28A2 (solute carrier family 28 member 2)
- SLC29A2 (solute carrier family 29 member 2)
- SLC29A4 (solute carrier family 29 member 4)
- SLC6A1 (solute carrier family 6 member 1)
- SLC6A11 (solute carrier family 6 member 11)
- SLC6A12 (solute carrier family 6 member 12)
- SLC6A13 (solute carrier family 6 member 13)
- SLC6A2 (solute carrier family 6 member 2)
- SLC6A3 (solute carrier family 6 member 3)
- SLC6A4 (solute carrier family 6 member 4)
- SLC6A6 (solute carrier family 6 member 6)
- SLC6A8 (solute carrier family 6 member 8)
- SLC6A9 (solute carrier family 6 member 9)

Further genes annotated to more specific terms (49):
- BEST1 (bestrophin 1)
- CADPS (calcium dependent secretion activator)
- CADPS2 (calcium dependent secretion activator 2)
- DOC2A (double C2 domain alpha)
- DOC2B (double C2 domain beta)
- DOC2G (double C2 domain gamma)
- EFR3A (EFR3 homolog A)
- LIN7A (lin-7 homolog A, crumbs cell polarity complex component)
- LIN7B (lin-7 homolog B, crumbs cell polarity complex component)
- LIN7C (lin-7 homolog C, crumbs cell polarity complex component)
- NAPA (NSF attachment protein alpha)
- OTOF (otoferlin)
- PDZD11 (PDZ domain containing 11)
- PRRT2 (proline rich transmembrane protein 2)
- RAB3A (RAB3A, member RAS oncogene family)
- RIMS1 (regulating synaptic membrane exocytosis 1)
- RIMS3 (regulating synaptic membrane exocytosis 3)
- RPH3A (rabphilin 3A)
- SLC17A5 (solute carrier family 17 member 5)
- SLC17A6 (solute carrier family 17 member 6)
- SLC17A7 (solute carrier family 17 member 7)
- SLC17A8 (solute carrier family 17 member 8)
- SLC18B1 (solute carrier family 18 member B1)
- SLC1A6 (solute carrier family 1 member 6)
- SLC1A7 (solute carrier family 1 member 7)
- SLC32A1 (solute carrier family 32 member 1)
- SNAP23 (synaptosome associated protein 23)
- SNAP25 (synaptosome associated protein 25)
- SNAP29 (synaptosome associated protein 29)
- SNAPIN (SNAP associated protein)
- SNCA (synuclein alpha)
- STX11 (syntaxin 11)
- STX2 (syntaxin 2)
- STXBP1 (syntaxin binding protein 1)
- STXBP2 (syntaxin binding protein 2)
- STXBP3 (syntaxin binding protein 3)
- SV2A (synaptic vesicle glycoprotein 2A)
- SYN1 (synapsin I)
- SYN2 (synapsin II)
- SYN3 (synapsin III)
- SYT1 (synaptotagmin 1)
- SYT13 (synaptotagmin 13)
- SYT2 (synaptotagmin 2)
- SYT4 (synaptotagmin 4)
- SYT5 (synaptotagmin 5)
- SYT8 (synaptotagmin 8)
- SYT9 (synaptotagmin 9)
- UNC13A (unc-13 homolog A)
- UNC13C (unc-13 homolog C)
